# glutathione metabolic process

Organism: Schizosaccharomyces pombe
Source: Gene Ontology annotations
Aspect: biological process
Evidence codes: IBA biological aspect of ancestor; IEA electronic annotation; IMP mutant phenotype

The chemical reactions and pathways involving glutathione, the tripeptide glutamylcysteinylglycine, which acts as a coenzyme for some enzymes and as an antioxidant in the protection of sulfhydryl groups in enzymes and other proteins; it has a specific role in the reduction of hydrogen peroxide (H2O2) and oxidized ascorbate, and it participates in the gamma-glutamyl cycle.

Genes annotated directly (5):
- pgr1 (glutathione reductase Pgr1;glutathione-disulfide reductase Pgr1): involved in, IMP PMID:9287302; IEA; IBA
- gst4 (glutathione S-transferase): involved in, IBA
- ggt1 (gamma-glutamyltranspeptidase Ggt1): involved in, IEA
- ggt2 (gamma-glutamyltranspeptidase Ggt2): involved in, IEA
- gst3 (glutathione S-transferase Gst3): involved in, IBA

Further genes annotated to more specific terms (8):
- dug1 (dipeptidase Dug1)
- gcs1 (glutamate-cysteine ligase Gcs1)
- gcs2 (glutamate-cysteine ligase regulatory subunit Gcs2)
- ggg1 (glutathione-specific gamma-glutamylcyclotransferase Ggg1)
- gsa1 (glutathione synthetase large and small subunit Gsa1)
- SPOM_SPAC11D3.14C (oxoprolinase)
- SPOM_SPAC11D3.15 (ATP-hydrolizing 5-oxoprolinase)
- SPOM_SPCC757.05C (peptidase family M20 protein involved in glutathione catabolism)

Identifier: GO:0006749
Synonyms: glutathione metabolism
Parent terms: is a modified amino acid metabolic process; is a sulfur compound metabolic process
Child terms with annotated genes: glutathione biosynthetic process (3); glutathione catabolic process (7)
